Phenotype: increased circulating follicle stimulating hormone level
Species: Rattus norvegicus
Database: Rat Genome Database, Mammalian Phenotype annotations
Description: higher than normal levels in the blood stream of FSH, the hormone that, in females, stimulates the graafian follicles of the ovary and assists in follicular maturation and the secretion of estradiol; in the male it stimulates the epithelium of the seminiferous tubules and is partly responsible for spermatogenesis
Identifier: MP:0001750
Parent terms: is a increased circulating gonadotropin level; is a increased circulating pituitary hormone level; is a increased follicle stimulating hormone level

Genes whose perturbation gives this phenotype (1):
- Esr1 (estrogen receptor 1): PMID:24506075
